nuclear senile cataract
Homo sapiens, Alliance of Genome Resources disease annotations

A senile cataract that is characterized by opacification of the lens nucleus and caused by changes related to aging.

Identifier: DOID:13963
Synonyms: senile nuclear sclerosis
Parent terms: is a senile cataract
Evidence codes: IAGP association of genotype and phenotype

Associated genes (1):
- FTO (FTO alpha-ketoglutarate dependent dioxygenase): implicated, IAGP PMID:19329528
